Organism: Homo sapiens
Source: Harmonizome dataset GeneSigDB Published Gene Signatures
Set type: PubMedID
Association: gene-PubMedID associations by PubMedID of publication reporting gene signature
Measurement: association by data aggregation

Genes (26):
ACO1 ALDOA CS ENO2 FBP2 FLNB GAPDH GPI HK2 IDH1 LDHA MDH1 OGDH PCK1 PDHA1 PDK1 PDP2 PFKL PGAM1 PGK1 PKM PSME3 SDHD SUCLG1 SUCLG2
TPI1

Set: 18089833-Table1
Study: PMID:18089833
Link: http://genesigdb.org/genesigdb/signaturedetail.jsp?signatureId=18089833-Table1
